Gene set: Ribosomal scanning and start codon recognition
Species: Homo sapiens
Database: Harmonizome dataset Reactome Pathways 2024
Link: https://reactome.org/PathwayBrowser/#/R-HSA-72702
Set type: pathway
Association: protein-pathway associations from curated pathways
Measurement: association by literature curation

Genes (59):
- RPS27 (ribosomal protein S27)
- RPS4X (ribosomal protein S4 X-linked)
- EIF4A2 (eukaryotic translation initiation factor 4A2)
- EIF3A (eukaryotic translation initiation factor 3 subunit A)
- EIF3F (eukaryotic translation initiation factor 3 subunit F)
- RPS15A (ribosomal protein S15a)
- RPSA (ribosomal protein SA)
- EIF2S3 (eukaryotic translation initiation factor 2 subunit gamma)
- EIF3D (eukaryotic translation initiation factor 3 subunit D)
- RPS10 (ribosomal protein S10)
- RPS17 (ribosomal protein S17)
- RPS4Y1 (ribosomal protein S4 Y-linked 1)
- RPS8 (ribosomal protein S8)
- EIF3E (eukaryotic translation initiation factor 3 subunit E)
- RPS23 (ribosomal protein S23)
- RPS18 (ribosomal protein S18)
- RPS20 (ribosomal protein S20)
- EIF4B (eukaryotic translation initiation factor 4B)
- RPS2 (ribosomal protein S2)
- EIF3B (eukaryotic translation initiation factor 3 subunit B)
- RPS4Y2 (ribosomal protein S4 Y-linked 2)
- RPS27A (ribosomal protein S27a)
- EIF4E (eukaryotic translation initiation factor 4E)
- EIF3M (eukaryotic translation initiation factor 3 subunit M)
- EIF4A1 (eukaryotic translation initiation factor 4A1)
- EIF2S1 (eukaryotic translation initiation factor 2 subunit alpha)
- EIF3J (eukaryotic translation initiation factor 3 subunit J)
- RPS9 (ribosomal protein S9)
- EIF3H (eukaryotic translation initiation factor 3 subunit H)
- RPS5 (ribosomal protein S5)
- EIF1AX (eukaryotic translation initiation factor 1A X-linked)
- EIF4H (eukaryotic translation initiation factor 4H)
- RPS16 (ribosomal protein S16)
- RPS27L (ribosomal protein S27 like)
- RPS12 (ribosomal protein S12)
- EIF3G (eukaryotic translation initiation factor 3 subunit G)
- FAU (FAU ubiquitin like and ribosomal protein S30 fusion)
- EIF4G1 (eukaryotic translation initiation factor 4 gamma 1)
- EIF3L (eukaryotic translation initiation factor 3 subunit L)
- RPS6 (ribosomal protein S6)
- RPS7 (ribosomal protein S7)
- RPS25 (ribosomal protein S25)
- RPS3 (ribosomal protein S3)
- RPS29 (ribosomal protein S29)
- EIF3K (eukaryotic translation initiation factor 3 subunit K)
- RPS3A (ribosomal protein S3A)
- RPS14 (ribosomal protein S14)
- RPS19 (ribosomal protein S19)
- EIF3C (eukaryotic translation initiation factor 3 subunit C)
- RPS26 (ribosomal protein S26)
- EIF3I (eukaryotic translation initiation factor 3 subunit I)
- RPS21 (ribosomal protein S21)
- RPS15 (ribosomal protein S15)
- RPS11 (ribosomal protein S11)
- RPS28 (ribosomal protein S28)
- RPS24 (ribosomal protein S24)
- EIF2S2 (eukaryotic translation initiation factor 2 subunit beta)
- RPS13 (ribosomal protein S13)
- EIF5 (eukaryotic translation initiation factor 5)
